# regulation of protein dephosphorylation (GO:0035304)

Organism: Caenorhabditis elegans
Source: WormEnrichr library GO Biological Process GeneRIF
Set type: genes linked to the term through PubMed papers that mention both

Genes (12):
- hsp-90 (Heat shock protein 90)
- egg-5 (Inactive protein-tyrosine phosphatase egg-5)
- gmeb-1 (SAND domain-containing protein)
- gck-3 (Germinal center kinase 3)
- pph-5 (Serine/threonine specific protein phosphatases domain-containing protein;Serine/threonine-protein phosphatase 5)
- mbk-2 (Dual specificity tyrosine-phosphorylation-regulated kinase mbk-2)
- mex-5 (Zinc finger protein mex-5)
- smg-2 (Regulator of nonsense transcripts 1)
- smg-5 (PIN domain-containing protein)
- cdk-1 (Cyclin-dependent kinase 1)
- egg-4 (Inactive protein-tyrosine phosphatase egg-4)
- F43B10.1 (EF-hand domain-containing protein)
